# TG(24:0/22:5(4Z,7Z,10Z,13Z,16Z)/20:5(5Z,8Z,11Z,14Z,17Z))

Organism: Homo sapiens
Source: Harmonizome dataset HMDB Metabolites of Enzymes
Set type: metabolite
Association: protein-metabolite associations by manual literature curation
Measurement: association by literature curation

Genes (34):
- APOA1 (apolipoprotein A1)
- APOA4 (apolipoprotein A4)
- APOA5 (apolipoprotein A5)
- APOB (apolipoprotein B)
- APOC3 (apolipoprotein C3)
- APOE (apolipoprotein E)
- CD36 (CD36 molecule (CD36 blood group))
- CEL (carboxyl ester lipase)
- CES1 (carboxylesterase 1)
- CETP (cholesteryl ester transfer protein)
- CPT1A (carnitine palmitoyltransferase 1A)
- CPT1B (carnitine palmitoyltransferase 1B)
- CPT2 (carnitine palmitoyltransferase 2)
- DGAT1 (diacylglycerol O-acyltransferase 1)
- DGAT2 (diacylglycerol O-acyltransferase 2)
- LIPA (lipase A, lysosomal acid type)
- LIPC (lipase C, hepatic type)
- LIPE (lipase E, hormone sensitive type)
- LIPF (lipase F, gastric type)
- LIPG (lipase G, endothelial type)
- LPL (lipoprotein lipase)
- MGLL (monoglyceride lipase)
- MOGAT1 (monoacylglycerol O-acyltransferase 1)
- MOGAT2 (monoacylglycerol O-acyltransferase 2)
- MOGAT3 (monoacylglycerol O-acyltransferase 3)
- MTTP (microsomal triglyceride transfer protein)
- P4HB (prolyl 4-hydroxylase subunit beta)
- PLB1 (phospholipase B1)
- PNLIP (pancreatic lipase)
- PNLIPRP1 (pancreatic lipase related protein 1)
- PNLIPRP2 (pancreatic lipase related protein 2 (gene/pseudogene))
- PNPLA3 (patatin like domain 3, 1-acylglycerol-3-phosphate O-acyltransferase)
- PNPLA4 (patatin like domain 4, phospholipase and triacylglycerol lipase)
- SLC27A1 (solute carrier family 27 member 1)

Link: http://www.hmdb.ca/metabolites/HMDB47553
